Gene set: regulation of integrin-mediated signaling pathway
Species: Homo sapiens
Database: Harmonizome dataset GO Biological Process Annotations 2015
Description: Any process that modulates the frequency, rate or extent of integrin-mediated signaling pathway. (Gene Ontology, GO_2001044)
Link: http://amigo.geneontology.org/amigo/term/GO:2001044
Set type: biological process

Genes (12):
- CD63 (CD63 molecule)
- CTNNA1 (catenin alpha 1)
- DAB2 (DAB adaptor protein 2)
- DMTN (dematin actin binding protein)
- EMP2 (epithelial membrane protein 2)
- FLNA (filamin A)
- ITGB1BP1 (integrin subunit beta 1 binding protein 1)
- LIMS1 (LIM zinc finger domain containing 1)
- LIMS2 (LIM zinc finger domain containing 2)
- PHACTR4 (phosphatase and actin regulator 4)
- PRKD1 (protein kinase D1)
- TIMP1 (TIMP metallopeptidase inhibitor 1)
